GO term: BRISC complex
Species: Macaca mulatta
Database: Gene Ontology annotations
Description: A protein complex that contains the FAM175B/ABRO1, BRCC3/BRCC36, BRE/BRCC45 and MERIT40/NBA1 proteins, and specifically cleaves K63-linked polyubiquitin chains.
Identifier: GO:0070552
Parent terms: is a nuclear protein-containing complex
Aspect: cellular component
Evidence codes: IBA biological aspect of ancestor; IEA electronic annotation

Genes annotated directly (5):
- BRCC3 (BRCA1/BRCA2-containing complex subunit 3): part of, IBA; IEA
- ABRAXAS2 (abraxas 2, BRISC complex subunit): part of, IEA
- BABAM1 (BRISC and BRCA1 A complex member 1): part of, IEA; IBA
- SHMT2 (serine hydroxymethyltransferase 2): part of, IEA
- BABAM2 (BRISC and BRCA1 A complex member 2): part of, IEA
